Organism: Xenopus laevis
Source: Gene Ontology annotations
Aspect: biological process
Evidence codes: IEA electronic annotation

Genes annotated directly: acts upstream of or within, IEA (4):
hnf1a.L, hnf1a.S, hnf1b.L, hnf1b.S

GO term: insulin secretion
The regulated release of proinsulin from secretory granules accompanied by cleavage of proinsulin to form mature insulin. In vertebrates, insulin is secreted from B granules in the B cells of the vertebrate pancreas and from insulin-producing cells in insects.
Identifier: GO:0030073
Parent terms: is a protein secretion; is a peptide hormone secretion
